protein localization to cleavage furrow
Dictyostelium discoideum, Gene Ontology annotations

A process in which a protein is transported to, or maintained in, a location within a cleavage furrow.

Identifier: GO:1905345
Synonyms: protein localisation in cleavage furrow; protein localisation to cleavage furrow; protein localization in cleavage furrow
Parent terms: is a protein localization to membrane; is a protein localization to cell division site; is a protein localization to cell periphery
Aspect: biological process
Evidence codes: IMP mutant phenotype

Genes annotated directly (8):
- ctxA (actin binding protein): involved in, IMP (part of response to mechanical stimulus; has input mhcA) PMID:22379107
- DDB_G0278793 (hypothetical protein): acts upstream of or within, IMP (has input mhcA) PMID:25318674
- dlpA (dynamin like protein): acts upstream of or within, IMP (has input dlpB) PMID:31357517 | involved in, IMP (has input mhcA) PMID:23679940
- dlpB (dynamin like protein): acts upstream of or within, IMP (has input dlpA) PMID:31357517
- dymA (dynamin like protein): involved in, IMP (has input mhcA) PMID:23679940
- gapA (IQGAP-related protein): acts upstream of or within, IMP (part of response to mechanical stimulus; has input mhcA) PMID:22379107
- icpA (inner centromere protein, ARK binding region family protein): acts upstream of or within, IMP (part of response to mechanical stimulus; has input mhcA) PMID:22379107
- kif12 (kinesin family member 12): acts upstream of or within, IMP (part of response to mechanical stimulus; has input mhcA) PMID:22379107
